Organism: Homo sapiens
Source: miEAA, NPInter mature

microRNAs (3):
- hsa-miR-149-3p
- hsa-miR-744-3p
- hsa-miR-760

microRNA set: NONHSAG035247
